Organism: Mus musculus
Source: Gene Ontology annotations
Aspect: molecular function
Evidence codes: IDA direct assay; IEA electronic annotation; ISO sequence orthology

Genes annotated directly (4):
- Adi1 (acireductone dioxygenase 1): enables, IEA
- Ca3 (carbonic anhydrase 3): enables, IDA PMID:9020864
- Ndrg1 (N-myc downstream regulated gene 1): enables, IEA; ISO
- Cdo1 (cysteine dioxygenase 1, cytosolic): enables, IDA PMID:16492780

Genes annotated directly: enables, ISO (6):
- P2rx2 (purinergic receptor P2X, ligand-gated ion channel, 2)
- Fhit (fragile histidine triad gene)
- Nrg1 (neuregulin 1)
- Gstm1 (glutathione S-transferase, mu 1)
- Glul (glutamate-ammonia ligase)
- Slc11a2 (solute carrier family 11 (proton-coupled divalent metal ion transporters), member 2)

GO term: nickel cation binding
Binding to a nickel (Ni) cation.
Identifier: GO:0016151
Synonyms: Ni binding; nickel binding
Parent terms: is a transition metal ion binding
